Organism: Mus musculus
Source: Rat Genome Database disease ontology annotations
Evidence codes: IAGP association of genotype and phenotype; ISO sequence orthology

Genes annotated directly (1):
- Hpd (4-hydroxyphenylpyruvic acid dioxygenase): IAGP from MouseDO; ISO from OMIM; ISO from ClinVar PMID:10942115

Disease: tyrosinemia type III
A tyrosinemia that has material basis in deficiency of 4-hydroxyphenylpyruvate dioxygenase disrupting the break down of tyrosine.
Identifier: DOID:0050727
Synonyms: 4 hydroxyphenol pyruvic acid oxidase deficiency disease; 4-hydroxyphenylpyruvate dioxygenase deficiencies; 4-hydroxyphenylpyruvate dioxygenase deficiency; 4 hydroxyphenylpyruvate dioxygenase deficiency disease; 4-hydroxyphenylpyruvic acid oxidase deficiency; hereditary tyrosinemia, type III
Parent terms: is a tyrosinemia
